Organism: Sus scrofa
Source: Gene Ontology annotations
Aspect: cellular component
Evidence codes: IBA biological aspect of ancestor; IEA electronic annotation

Genes annotated directly (3):
- KAT5 (lysine acetyltransferase 5): part of, IEA
- ING3 (inhibitor of growth family member 3): part of, IEA
- EPC2 (enhancer of polycomb homolog 2): part of, IBA

GO term: piccolo histone acetyltransferase complex
A heterotrimeric H4/H2A histone acetyltransferase complex with a substrate preference of chromatin over free histones. It contains a subset of the proteins found in the larger NuA4 histone acetyltransferase complex; for example, the S. cerevisiae complex contains Esa1p, Yng2p, and Epl1p.
Identifier: GO:0032777
Parent terms: is a protein-containing complex
